# KLHL26

Organism: Homo sapiens
Source: miEAA, miRTarBase mature

microRNAs (60):
- hsa-miR-548s
- hsa-miR-4753-5p
- hsa-miR-2467-3p
- hsa-miR-561-5p
- hsa-miR-3155a
- hsa-miR-3689c
- hsa-miR-490-3p
- hsa-miR-1827
- hsa-miR-4728-5p
- hsa-miR-6883-5p
- hsa-miR-7977
- hsa-miR-3622a-3p
- hsa-miR-3922-5p
- hsa-miR-3913-5p
- hsa-miR-650
- hsa-miR-6765-3p
- hsa-miR-6771-3p
- hsa-miR-6785-5p
- hsa-miR-3165
- hsa-miR-6808-5p
- hsa-miR-6728-3p
- hsa-miR-6511a-5p
- hsa-miR-6513-5p
- hsa-miR-649
- hsa-miR-1273h-5p
- hsa-miR-6809-3p
- hsa-miR-1910-3p
- hsa-miR-6893-5p
- hsa-miR-3926
- hsa-miR-1251-3p
- hsa-miR-3612
- hsa-miR-6833-3p
- hsa-miR-3665
- hsa-miR-4736
- hsa-miR-149-3p
- hsa-miR-30c-2-3p
- hsa-miR-3689a-3p
- hsa-miR-940
- hsa-miR-3689b-3p
- hsa-miR-3190-5p
- hsa-miR-887-5p
- hsa-miR-30b-3p
- hsa-miR-3622b-3p
- hsa-miR-6779-5p
- hsa-miR-6788-5p
- hsa-miR-4686
- hsa-miR-30c-1-3p
- hsa-miR-3155b
- hsa-miR-6780a-5p
- hsa-miR-3122
- hsa-miR-6799-5p
- hsa-miR-3160-5p
- hsa-miR-484
- hsa-miR-3194-5p
- hsa-miR-383-3p
- hsa-miR-450a-1-3p
- hsa-miR-4768-5p
- hsa-miR-6849-3p
- hsa-miR-3191-5p
- hsa-miR-7106-5p
